Organism: Caenorhabditis elegans
Source: WormEnrichr library GO Molecular Function AutoRIF
Set type: genes linked to the term through PubMed papers that mention both

Genes (23):
- cup-4 (Acetylcholine receptor-like protein cup-4)
- exp-1 (Gamma-aminobutyric acid receptor exp-1)
- F46C5.9 (WD_REPEATS_REGION domain-containing protein)
- gcy-35 (Guanylate cyclase domain-containing protein;Soluble guanylate cyclase gcy-35)
- gcy-36 (Soluble guanylate cyclase gcy-36)
- kvs-1 (BTB domain-containing protein)
- mec-10 (Degenerin mec-10)
- mec-4 (Degenerin mec-4)
- nhx-2 (Na(+)/H(+) exchanger protein 2)
- npr-1 (Neuropeptide receptor npr-1)
- ocr-2 (Ion transport domain-containing protein)
- odr-10 (Serpentine receptor class r-10)
- odr-4 (Odorant response abnormal protein 4)
- osm-9 (Ion transport domain-containing protein)
- pept-1 (Peptide transporter family 1)
- pept-2 (Peptide transporter family 2)
- pept-3 (Peptide transporter 3)
- slo-1 (BK channel;Calcium-activated potassium channel slo-1)
- sup-10 (Putative potassium channel regulatory protein sup-10)
- sup-9 (Two pore potassium channel protein sup-9)
- tax-2 (Cyclic nucleotide-binding domain-containing protein)
- unc-49 (Gamma-aminobutyric acid receptor subunit beta;Neur_chan_memb domain-containing protein;Neurotransmitter-gated ion-channel ligand-binding domain-containing protein;Neurotransmitter-gated ion-channel transmembrane domain-containing protein;uncharacterized protein)
- unc-93 (Putative potassium channel regulatory protein unc-93)

Gene set: ion transmembrane transporter activity (GO:0015075)
